Organism: Homo sapiens
Source: miEAA, NPInter mature

microRNAs (10):
hsa-miR-378h hsa-miR-378c hsa-miR-378a-5p hsa-miR-422a hsa-miR-129-2-3p hsa-miR-378i hsa-miR-129-5p hsa-miR-378d hsa-miR-378e hsa-miR-378f

microRNA set: NONHSAG004042
